Organism: Mus musculus
Source: miEAA, GO Annotations indirect mature

microRNAs (14):
mmu-miR-20a-5p, mmu-miR-129-5p, mmu-miR-17-5p, mmu-miR-378b, mmu-miR-362-5p, mmu-miR-106b-5p, mmu-miR-9-5p, mmu-miR-27a-3p, mmu-miR-501-5p, mmu-miR-687, mmu-miR-182-5p, mmu-miR-124-3p, mmu-miR-1897-5p, mmu-miR-541-5p

microRNA set: ameloblast differentiation (GO:0036305)
